Axonemal central pair
Homo sapiens, Enrichr library Jensen COMPARTMENTS

Set type: proteins located in a subcellular compartment
Resource: http://compartments.jensenlab.org/

Genes (25):
SPAG16 TWIST1 PHF20 TUBD1 FNDC3A DNAH1 TUBGCP5 SASS6 TUBGCP6 HYDIN TUBGCP4 SPAG6 RSPH3 RSPH6A RSPH1 RSPH9 FOLH1 MAP1B PACRG WDTC1 RSPH4A RNY3 NAT14 SERPINE2 SPAG17
